Organism: Homo sapiens
Source: SynGO expert annotations, shown on human orthologs

Genes annotated directly (20):
- CPLX3 (complexin 3): (Intact tissue, Cultured neurons, Non-neuronal tissue, Cell-free system, Genetic transformation, Over-expression, Antibody, Confocal, Western blot, Biochemical fractionation, IP + WB/MSMS) PMID 15911881
- DNAJC5 (DnaJ heat shock protein family (Hsp40) member C5): (Intact tissue, Antibody, Western blot, Biochemical fractionation) PMID 11580898; (Intact tissue, Antibody, Western blot, Biochemical fractionation) PMID 7535880
- RAB10 (RAB10, member RAS oncogene family): (Intact tissue, Cultured neurons, Over-expression, Antibody, Wide-field fluorescence, Western blot, Mass-spectrometry, Biochemical fractionation) PMID 20926670
- RAB11A (RAB11A, member RAS oncogene family): (Intact tissue, none of the above, Biochemical fractionation, Mass-spectrometry) PMID 33376223
- RAB11B (RAB11B, member RAS oncogene family): (Intact tissue, Cultured neurons, Antibody, Wide-field fluorescence, Western blot, Mass-spectrometry, Biochemical fractionation) PMID 20926670; (Intact tissue, none of the above, Biochemical fractionation, Mass-spectrometry) PMID 33376223
- RAB14 (RAB14, member RAS oncogene family): (Intact tissue, Cultured neurons, Over-expression, Antibody, Wide-field fluorescence, Western blot, Mass-spectrometry, Biochemical fractionation) PMID 20926670
- RAB26 (RAB26, member RAS oncogene family): (Cultured neurons, Over-expression, Antibody, Electron Microscopy, Confocal, Wide-field fluorescence, Western blot, Biochemical fractionation) PMID 25643395
- RAB27B (RAB27B, member RAS oncogene family): (Intact tissue, Cultured neurons, Antibody, Confocal, Western blot, Mass-spectrometry, Biochemical fractionation) PMID 20926670
- RAB2A (RAB2A, member RAS oncogene family): (Intact tissue, Antibody, Western blot, Mass-spectrometry, Biochemical fractionation) PMID 20926670
- RAB35 (RAB35, member RAS oncogene family): (Intact tissue, Antibody, Western blot, Mass-spectrometry, Biochemical fractionation) PMID 20926670
- RAB3A (RAB3A, member RAS oncogene family): (Cell-free system, Antibody, Western blot, Biochemical fractionation) PMID 12167638; (Intact tissue, Antibody, Western blot, Mass-spectrometry, Biochemical fractionation) PMID 17110340
- RAB3B (RAB3B, member RAS oncogene family): (Intact tissue, Over-expression, Electron Microscopy) PMID 20007772; (Intact tissue, Antibody, Western blot, Mass-spectrometry, Biochemical fractionation) PMID 17110340
- RAB3C (RAB3C, member RAS oncogene family): (Intact tissue, Antibody, Western blot, Biochemical fractionation) PMID 8157621
- RAB4A (RAB4A, member RAS oncogene family): (Intact tissue, Antibody, Western blot, Biochemical fractionation) PMID 20926670
- RAB4B (RAB4B, member RAS oncogene family): (Intact tissue, Cultured neurons, Over-expression, Antibody, Wide-field fluorescence, Western blot, Mass-spectrometry, Biochemical fractionation) PMID 20926670
- RAB5A (RAB5A, member RAS oncogene family): (Intact tissue, Cultured neurons, Over-expression, Antibody, Wide-field fluorescence, Western blot, Mass-spectrometry, Biochemical fractionation) PMID 20926670
- RAB5B (RAB5B, member RAS oncogene family): (Intact tissue, none of the above, Mass-spectrometry, Biochemical fractionation) PMID 20926670
- RAB5C (RAB5C, member RAS oncogene family): (Intact tissue, none of the above, Mass-spectrometry, Biochemical fractionation) PMID 20926670
- RAB7A (RAB7A, member RAS oncogene family): (Intact tissue, Cultured neurons, Over-expression, Antibody, Wide-field fluorescence, Western blot, Mass-spectrometry, Biochemical fractionation) PMID 20926670
- RAC1 (Rac family small GTPase 1): (Intact tissue, Antibody, Electron Microscopy) PMID 34269176

Synaptic term: anchored component of synaptic vesicle membrane
Identifier: GO:0098993
Parent terms: under synaptic vesicle membrane
